Stromal keratitis
Homo sapiens, Enrichr library DisGeNET

Set type: genes associated with a disease
Resource: https://www.disgenet.org

Genes (14):
CCL2 CHRM3 CSF2 CXCL10 CXCL9 IFNG INPP5D MIP MIR132 MIR155 MYH9 PECAM1 TSPO VEGFA
